CCND1 (Homo sapiens): relations recorded in curated interaction databases

CCND1 interacts with ABCE1 (BioGRID) [PMID 21654808]; AHSA1 (BioGRID) [PMID 21654808]; AKAP8 (IntAct/BioGRID/HPRD) [PMID 14641107, 21654808]; ALDH3A2 (BioGRID) [PMID 21654808]; AMBRA1 (BioGRID) [PMID 33854235, 33854239]; APOBEC3B (IntAct) [PMID 31217276]; AR (IntAct/DIP/BioGRID/HPRD) [PMID 10344732, 11328859, 15539430, 15558026, 16461912]; ARF6 (BioGRID) [PMID 21654808]; ARID4A (BioGRID) [PMID 21148318, 35831314]; ARID5B (BioGRID) [PMID 21654808]; ATF1 (BIND) [PMID 15806162]; ATF2 (BIND/BioGRID) [PMID 10066798, 15546613]; ATG7 (BioGRID) [PMID 33961781]; ATP2B1 (IntAct/BioGRID) [PMID 26496610]; ATXN10 (BioGRID) [PMID 21654808]; BAG2 (BioGRID) [PMID 21654808]; BAIAP2L1 (BioGRID) [PMID 21654808]; BBX (BioGRID) [PMID 21654808]; BCAS3 (IntAct/BioGRID) [PMID 25640309]; BCAS4 (BioGRID) [PMID 25640309]; BCL3 (BIND) [PMID 15829968]; BRCA1 (BIND/IntAct/BioGRID) [PMID 9244350, 17334399]; BRCA2 (IntAct/BioGRID) [PMID 21654808, 26387543, 34591642]; BRD4 (BioGRID) [PMID 31594641]; BRINP1 (IntAct/BioGRID) [PMID 21988832].
CCND1 interacts with BTD (IntAct/BioGRID) [PMID 26496610]; BTRC (BioGRID) [PMID 18650423]; CAD (BioGRID) [PMID 21654808]; CAMK1 (BioGRID) [PMID 23707388]; CAMSAP3 (BioGRID) [PMID 21654808]; CARD11 (BioGRID) [PMID 23322406]; CCAR2 (BioGRID) [PMID 21654808]; CCNA2 (BioGRID) [PMID 35831314]; CCND3 (DIP) [PMID 17517622]; CCNDBP1 (IntAct/BioGRID/HPRD) [PMID 10801854, 22453338]; CCT2 (BioGRID) [PMID 21654808]; CCT3 (BioGRID) [PMID 21654808]; CCT4 (BioGRID) [PMID 21654808]; CCT5 (BioGRID) [PMID 21654808]; CCT6A (BioGRID) [PMID 21654808]; CCT7 (BioGRID) [PMID 21654808]; CCT8 (BioGRID) [PMID 21654808]; CD2BP2 (BioGRID) [PMID 21654808]; CDC14B (IntAct/BioGRID) [PMID 24412244]; CDC27 (IntAct/DIP/BioGRID) [PMID 20439707]; CDH1 (IntAct/DIP) [PMID 20439707]; CDH13 (IntAct/BioGRID) [PMID 25640309]; CDK1 (IntAct/DIP/BioGRID) [PMID 7903056, 8479754, 21654808, 26496610, 28514442, 33961781]; CDK2 (IntAct/DIP/BioGRID/HPRD) [PMID 8101826, 8479754, 8647086, 9178893, 9840943, 10542199 and 10 more]; CDK3 (BioGRID) [PMID 21654808].
CCND1 interacts with CDK4 (BIND/IntAct/DIP/BioGRID/HPRD) [PMID 7568034, 7739547, 8259215, 8662825, 8756624, 8867812 and 54 more]; CDK5 (IntAct/BioGRID) [PMID 21654808, 28514442, 33961781, 34591642]; CDK5RAP2 (BioGRID) [PMID 21654808]; CDK6 (BIND/IntAct/DIP/BioGRID/HPRD) [PMID 9178893, 9380698, 10022865, 10580009, 11160398, 11360184 and 14 more]; CDK8 (IntAct/BioGRID) [PMID 24412244]; CDK9 (BioGRID) [PMID 31594641]; CDKN1A (BIND/IntAct/DIP/BioGRID/HPRD) [PMID 7777546, 8101826, 8242751, 8657154, 8662825, 8756624 and 27 more]; CDKN1B (BIND/IntAct/DIP/BioGRID/HPRD) [PMID 7478582, 8978686, 9106657, 9311993, 9632134, 11360184 and 17 more]; CDKN1C (IntAct/BioGRID) [PMID 10713702, 10764802, 28514442, 33961781, 34591642]; CDKN2A (IntAct/BioGRID) [PMID 10580009, 17420273, 24855949, 26496610, 28042499]; CDKN2C (IntAct/BioGRID) [PMID 21654808, 28514442, 33961781]; CDKN2D (HPRD) [PMID 7739547]; CENPE (IntAct) [PMID 28160558]; CEP57 (BioGRID) [PMID 21306487]; CHTOP (BioGRID) [PMID 21654808]; CHUK (BIND) [PMID 15494311, 15808510]; CKS1B (DIP) [PMID 8479754]; CREB1 (BIND) [PMID 15806162]; CREBBP (BIND) [PMID 15808510]; CRYAB (BioGRID) [PMID 17081987, 19767775]; CSE1L (BioGRID) [PMID 21654808]; CTBP1 (BioGRID) [PMID 35831314]; CTNNB1 (BIND/HPRD) [PMID 11836555, 15592430, 15829968, 17208333, 17289029]; CUL1 (DIP/BioGRID) [PMID 9736735, 17081987, 17205132, 18650423, 19412162]; CUL3 (HPRD) [PMID 10500095].
CCND1 interacts with CUL7 (BioGRID) [PMID 17205132]; DCAF10 (BioGRID) [PMID 33854235]; DCAF7 (BioGRID) [PMID 33854235]; DCAF8 (BioGRID) [PMID 33854235]; DDX24 (BioGRID) [PMID 21654808]; DDX52 (BioGRID) [PMID 21654808]; DHCR7 (BioGRID) [PMID 21654808]; DMTF1 (HPRD) [PMID 8887674]; DNAI2 (BioGRID) [PMID 33961781]; DNAJA1 (BioGRID) [PMID 21654808]; DNAJA2 (BioGRID) [PMID 21654808]; DNAJB6 (BioGRID) [PMID 21654808]; DNM1L (BioGRID) [PMID 21654808]; DNMT1 (BIND/BioGRID) [PMID 15870696, 21654808]; DPY30 (BioGRID) [PMID 21654808]; DTNBP1 (BioGRID) [PMID 27130439]; DYNC1H1 (BioGRID) [PMID 21654808]; DZIP3 (BioGRID) [PMID 33067265]; E2F1 (BIND) [PMID 11799067, 15574337]; E2F2 (BIND) [PMID 15574337]; E2F3 (BIND) [PMID 15574337]; E2F4 (BIND) [PMID 11799067, 15525513, 15782160]; E2F7 (BioGRID) [PMID 21654808]; EEF1A1 (BioGRID) [PMID 21654808]; ELAVL1 (BioGRID) [PMID 19322201].
CCND1 interacts with ELK1 (BIND) [PMID 15806162]; EP300 (BIND/BioGRID/HPRD) [PMID 10567390, 11788592, 15494311, 15951563]; ERBB2 (BIND) [PMID 15380516]; ERCC3 (BIND) [PMID 15893730]; ESR1 (BIND/BioGRID/HPRD) [PMID 9039267, 15808510, 16061635]; ESX1 (BIND) [PMID 15897875]; EWSR1 (BioGRID) [PMID 24999758]; FANCC (IntAct/BioGRID) [PMID 24412244]; FANCD2 (BioGRID) [PMID 21654808]; FANCI (BioGRID) [PMID 21654808]; FASN (BioGRID) [PMID 21654808]; FBXO31 (IntAct/DIP/BioGRID) [PMID 19412162, 24085301, 24828503, 29279382]; FBXO4 (BioGRID) [PMID 17081987, 19767775, 21242966, 24019069, 24793136, 29142209]; FBXO7 (BIND) [PMID 16096642]; FBXW8 (BioGRID) [PMID 17205132, 18650423]; FHOD1 (BioGRID) [PMID 21654808]; FKBP6 (BioGRID) [PMID 33961781]; FLII (BioGRID) [PMID 21654808]; FOS (BioGRID) [PMID 10567390, 23549086]; FOXO4 (BIND) [PMID 15688030]; FZR1 (BioGRID) [PMID 20439707]; GCN1 (BioGRID) [PMID 21654808]; GLIS2 (HPRD) [PMID 17289029]; GSK3B (IntAct/BioGRID/HPRD) [PMID 9832503, 25241761]; GTF2B (BIND) [PMID 15897875].
CCND1 interacts with GTF3C1 (BioGRID) [PMID 21654808]; GTF3C4 (BioGRID) [PMID 21654808]; H3-4 (BIND) [PMID 15494311]; HADHA (BioGRID) [PMID 21654808]; HDAC1 (BioGRID/HPRD) [PMID 15713663, 16569215, 20484017, 21654808]; HDAC2 (BioGRID) [PMID 15713663, 21654808]; HDAC3 (BIND/IntAct/DIP/BioGRID/HPRD) [PMID 12048199, 15494311, 15558026, 15713663, 15829968, 16461912 and 2 more]; HDGF (BioGRID) [PMID 35831314]; HDX (BioGRID) [PMID 21654808]; HERC5 (BioGRID/HPRD) [PMID 10581175]; HNRNPH1 (BioGRID) [PMID 26760575]; HNRNPL (BioGRID) [PMID 28611215]; HOXB9 (BioGRID) [PMID 15277517]; HSP90AA1 (BioGRID) [PMID 21654808]; HSPA1L (BioGRID) [PMID 21654808]; HSPA2 (BioGRID) [PMID 21654808]; HSPA8 (IntAct/BioGRID) [PMID 18537972, 23217712]; HSPA9 (BioGRID) [PMID 21654808]; HSPD1 (BioGRID) [PMID 21654808]; HSPH1 (BioGRID) [PMID 21654808]; IDH3A (BioGRID) [PMID 21654808]; IFI27 (HPRD) [PMID 9837900]; IFI35 (BIND) [PMID 15380516]; IGFBP3 (IntAct/BioGRID) [PMID 24412244]; IKBKB (BIND) [PMID 15494311].
CCND1 interacts with IKZF1 (BioGRID) [PMID 21654808]; IKZF3 (BioGRID) [PMID 21654808]; INSM1 (BioGRID/HPRD) [PMID 16569215]; JUN (BIND/BioGRID) [PMID 10567390, 15546613, 15806162]; JUND (BioGRID) [PMID 10567390]; KAT2B (BioGRID/HPRD) [PMID 10318892, 11328859]; KAT5 (BIND) [PMID 15829968]; KDM2A (BioGRID) [PMID 33854235]; KEAP1 (BioGRID) [PMID 21654808]; KIF4A (IntAct) [PMID 28160558]; KLF2 (BIND) [PMID 15735666]; KLF6 (BIND) [PMID 15172998]; KLK7 (IntAct/BioGRID) [PMID 25640309]; KLK9 (IntAct/BioGRID) [PMID 25640309]; KRT18 (BioGRID) [PMID 21654808]; KRT19 (BioGRID) [PMID 21654808]; KRT8 (BioGRID) [PMID 21654808]; KRT80 (BioGRID) [PMID 21654808]; L3MBTL2 (BioGRID) [PMID 21654808]; LIMCH1 (BioGRID) [PMID 21654808]; LMNA (BioGRID) [PMID 21654808]; LMNB1 (BioGRID) [PMID 21654808]; LMNB2 (BioGRID) [PMID 21654808]; LPL (IntAct/BioGRID) [PMID 21988832]; LRRC41 (BioGRID) [PMID 33854235].
CCND1 interacts with MAP1LC3B (BioGRID) [PMID 29328502]; MAP3K1 (BIND) [PMID 15829968]; MAPK1 (BioGRID) [PMID 17205132]; MAPK11 (BioGRID) [PMID 10952989]; MBD1 (BIND) [PMID 14633992]; MBD2 (BIND) [PMID 14633992]; MBD3 (BIND) [PMID 14633992]; MCM10 (BIND/IntAct/BioGRID/HPRD) [PMID 15232106]; MCM2 (BioGRID) [PMID 12519773]; MCM3 (BioGRID) [PMID 12519773]; MCM6 (BioGRID) [PMID 12519773]; MCM7 (BioGRID) [PMID 12519773]; MDM2 (BioGRID) [PMID 27129163]; MECP2 (BIND) [PMID 14633992, 15870696]; MED1 (BIND) [PMID 15989967]; MGA (BioGRID) [PMID 21654808]; MIER1 (BioGRID) [PMID 35831314]; MKI67 (BioGRID) [PMID 21654808]; MKRN2 (BioGRID) [PMID 32460013]; MLF2 (BioGRID) [PMID 21654808]; MSH6 (BioGRID) [PMID 21654808]; MYBBP1A (BioGRID) [PMID 21654808]; MYBL2 (HPRD) [PMID 10645009]; MYC (BIND) [PMID 15856024]; MYCN (BIND) [PMID 15660126].
CCND1 interacts with NCAPD3 (BioGRID) [PMID 21654808]; NCOA1 (BioGRID) [PMID 9832502]; NCOA3 (BIND/BioGRID/HPRD) [PMID 9832502, 15808510]; NCOR1 (BIND/BioGRID) [PMID 15829968, 35831314]; NCOR2 (BIND/BioGRID) [PMID 15494311, 35831314]; NEUROD1 (BioGRID/HPRD) [PMID 11788592]; NFKB1 (BIND) [PMID 15494311, 15829968]; NLE1 (BioGRID) [PMID 33854235]; NONO (BioGRID) [PMID 21654808]; NOP58 (BioGRID) [PMID 21654808]; NPAS1 (BioGRID) [PMID 33961781]; NPDC1 (BioGRID/HPRD) [PMID 11042687]; NR1H3 (BioGRID) [PMID 27485016]; NRF1 (IntAct/DIP) [PMID 16864783]; NUMA1 (BioGRID) [PMID 21654808]; NXF1 (BioGRID) [PMID 22658674]; OBI1 (BioGRID) [PMID 21654808]; OGT (BioGRID) [PMID 21654808]; ORC2 (BIND) [PMID 15910003]; ORC4 (BIND/IntAct/BioGRID/HPRD) [PMID 15232106]; PAFAH1B1 (BioGRID) [PMID 33854235]; PCBP1 (BioGRID) [PMID 21654808]; PCBP2 (BioGRID) [PMID 21654808]; PCLAF (BioGRID) [PMID 21654808]; PCNA (IntAct/BioGRID/HPRD) [PMID 7903056, 7908906, 8101826, 15681588, 21654808, 33961781 and 1 more].
CCND1 interacts with PFKP (BioGRID) [PMID 21654808]; PHF14 (IntAct) [PMID 28160558]; PHGDH (BioGRID) [PMID 21654808]; PIAS2 (BIND) [PMID 15580267]; PIK3CA (IntAct) [PMID 34591642]; PIK3R1 (IntAct) [PMID 34591642]; PIK3R2 (IntAct) [PMID 34591642]; PIN1 (BIND) [PMID 11805292]; POLR1B (IntAct/BioGRID) [PMID 21988832]; POLR2A (BIND/BioGRID) [PMID 15565158, 15808510, 15829968, 15899964, 31594641]; PPP1CB (IntAct/BioGRID) [PMID 17274640]; PPP1CC (IntAct/BioGRID) [PMID 17274640]; PPP2R1A (BioGRID) [PMID 21654808]; PPP3R2 (IntAct/BioGRID) [PMID 24412244]; PRDX5 (BioGRID) [PMID 21654808]; PRKACA (HPRD) [PMID 8058338]; PRKN (BioGRID) [PMID 24793136]; PRMT5 (BioGRID) [PMID 20951943]; PRPH (BioGRID) [PMID 21654808]; PSMA6 (BioGRID) [PMID 22158041]; PSMD7 (BioGRID) [PMID 19767775]; RABEP1 (BioGRID) [PMID 21988832]; RAD51 (BioGRID) [PMID 21654808]; RALA (IntAct) [PMID 21242975]; RANBP9 (BioGRID) [PMID 21516116].
CCND1 interacts with RB1 (BIND/IntAct/BioGRID/HPRD) [PMID 8449399, 8490963, 8647086, 8662825, 8867812, 9003781 and 16 more]; RBBP4 (BioGRID) [PMID 33854235]; RBL2 (BIND/BioGRID/HPRD) [PMID 12006580, 15525513, 16600870]; RBPJ (BioGRID) [PMID 35831314]; RBX1 (BioGRID) [PMID 11311237]; RCOR1 (BioGRID) [PMID 35831314]; RELA (BIND/BioGRID) [PMID 15494311, 15652748, 15660126, 25331947]; REV3L (IntAct/BioGRID) [PMID 26496610]; RFC1 (BioGRID/HPRD) [PMID 10353443, 21654808]; RFC2 (BioGRID) [PMID 21654808]; RFC4 (BioGRID) [PMID 21654808]; RFC5 (BioGRID) [PMID 21654808]; RGL2 (IntAct) [PMID 21242975]; RIF1 (BioGRID) [PMID 21654808]; RNF2 (BioGRID) [PMID 21654808]; RPS27A (DIP) [PMID 19412162, 20439707]; RUNX1 (HPRD) [PMID 16287839]; RUNX3 (IntAct) [PMID 24229708]; RUVBL1 (BIND) [PMID 15829968]; RUVBL2 (BIND) [PMID 15829968]; SERPINB13 (BIND) [PMID 15829968]; SKIC8 (BioGRID) [PMID 33854235]; SKP1 (DIP/BioGRID) [PMID 17081987, 17205132, 19412162]; SKP2 (BioGRID) [PMID 33854235, 34237211, 34425107]; SLC25A5 (IntAct/BioGRID) [PMID 26496610].
CCND1 interacts with SMAD1 (IntAct/BioGRID) [PMID 24412244]; SMU1 (BioGRID) [PMID 33854235]; SNRNP40 (BioGRID) [PMID 21654808]; SP1 (BIND/BioGRID/HPRD) [PMID 10850422, 11988536, 35831314]; SQSTM1 (BioGRID) [PMID 21654808, 29328502]; SRC (DIP) [PMID 8479754]; SRF (BIND) [PMID 15806162]; STAT3 (BioGRID/HPRD) [PMID 11279133, 15659654]; SUGP2 (BioGRID) [PMID 21654808]; SYMPK (BioGRID) [PMID 21654808]; TAB2 (BIND) [PMID 15829968]; TAF1 (BIND/BioGRID/HPRD) [PMID 9926939, 11126356, 15899964, 15988478]; TBC1D2 (IntAct/BioGRID) [PMID 24412244]; TBL1XR1 (BioGRID) [PMID 35831314]; TCHH (IntAct/BioGRID) [PMID 28514442, 33961781]; TDRD7 (IntAct/BioGRID) [PMID 24412244]; THRA (BioGRID/HPRD) [PMID 12048199]; THRB (BioGRID/HPRD) [PMID 12048199]; TIGIT (BioGRID) [PMID 10645009]; TK1 (BioGRID) [PMID 21654808]; TMPO (BioGRID) [PMID 21654808]; TOR1AIP2 (BioGRID) [PMID 33854235]; TP53 (BioGRID) [PMID 27129163]; TP73 (BioGRID) [PMID 12676926]; TRIM25 (BioGRID) [PMID 29117863].
CCND1 interacts with TRIM28 (BioGRID) [PMID 21654808]; TRMO (IntAct/BioGRID) [PMID 24412244]; TSC1 (HPRD) [PMID 16357142]; TSC2 (IntAct/BioGRID/HPRD) [PMID 16357142, 26977878]; TSR3 (IntAct/BioGRID) [PMID 28514442]; TSTD2 (IntAct/BioGRID) [PMID 24412244]; TUBB (HPRD) [PMID 17289029]; TUBB6 (BioGRID) [PMID 21654808]; UBA52 (DIP) [PMID 19412162, 20439707]; UBB (DIP) [PMID 19412162, 20439707]; UBC (IntAct/DIP) [PMID 19412162, 20439707, 21952639]; UBE2D1 (BIND/IntAct) [PMID 15494311, 21952639]; UBTF (BioGRID) [PMID 10202152]; UBXN6 (BioGRID) [PMID 33961781]; UHRF2 (IntAct/BioGRID) [PMID 21952639]; USP10 (BioGRID) [PMID 33184448]; USP11 (BioGRID) [PMID 21654808]; USP2 (BioGRID) [PMID 19917254, 35253629]; USP27X (BioGRID) [PMID 36001804]; USP5 (BioGRID) [PMID 34483932, 34858787]; VIL1 (BioGRID) [PMID 21654808]; VIM (BioGRID) [PMID 21654808]; WDR5 (BioGRID) [PMID 21654808]; WDR77 (IntAct/BioGRID) [PMID 20951943]; XPO1 (BioGRID) [PMID 12529437, 21654808].
CCND1 interacts with XPO5 (BioGRID) [PMID 21654808]; XRCC5 (BIND) [PMID 15910003]; YWHAE (BIND) [PMID 15494311]; ZBED5 (BioGRID) [PMID 21654808]; ZBTB17 (BIND) [PMID 15856024]; ZBTB33 (BIND) [PMID 15543138]; ZNF106 (BioGRID) [PMID 21654808]; ZNF324 (BioGRID) [PMID 21654808]; ZNF510 (IntAct/BioGRID) [PMID 24412244]; ZNF8 (BIND) [PMID 15231748].
CCND1 is in a complex with CCNB1 (CORUM) [PMID 7903056]; CCNB2 (CORUM) [PMID 7903056]; CCND3 (CORUM) [PMID 7903056]; CDK1 (CORUM) [PMID 7903056]; CDK2 (CORUM) [PMID 7903056]; CDK4 (IntAct/CORUM) [PMID 7903056, 8930396, 9447971, 9467962, 14681455, 15735718]; CDK5 (CORUM) [PMID 7903056]; CDK6 (IntAct/CORUM) [PMID 8930396, 9447971, 14681455]; CDKN1A (CORUM) [PMID 7903056, 9467962]; NEUROD1 (CORUM) [PMID 11788592]; OAZ1 (CORUM) [PMID 26172301]; ODC1 (CORUM) [PMID 26172301]; PCNA (CORUM) [PMID 7903056].